# water homeostasis (GO:0030104)

Organism: Caenorhabditis elegans
Source: WormEnrichr library GO Biological Process GeneRIF Predicted zscore
Set type: genes predicted for the term from their co-expression with genes already linked to it

Genes (199):
trak-1, vha-11, fut-8, T19D12.1, slc-36.2, test-1, R07E3.1, adt-2, csq-1, ptr-21, gas-1, ugt-17, sams-1, bam-2, dlk-1, alp-1, F22E12.1, kin-29, let-805, ucr-2.2, K09G1.1, smp-2, C05D12.3, F21D5.3, vha-20,
C29F3.7, nep-22, F56F10.1, Y54F10AM.8, acs-5, exc-15, tax-6, F16F9.4, F35H10.10, oac-46, emb-9, glt-1, ncx-2, ifb-2, mua-6, Y57G11C.31, AC3.5, pept-1, maph-1.1, kin-2, acy-3, tdo-2, vha-16, ifo-1, ZC190.4,
ifd-1, F14B8.5, inx-15, ifb-1, C14A4.12, pat-2, C26B9.5, cpz-2, cah-5, F53B3.6, prmn-1, F07A11.4, D2092.4, lev-11, nhr-14, C05C8.7, C18B2.5, ceh-18, vha-6, itx-1, gba-1, nhl-1, dec-7, mca-2, sptl-2,
F36G3.1, T04B8.5, nhx-2, K03B8.6, wdr-62, mup-2, pcp-1, saeg-1, F46H5.7, ifp-1, rskn-2, kcc-1, mup-4, T08B1.1, H43E16.1, nrfl-1, pan-1, mlc-1, zyx-1, ncx-1, F09B12.3, dpy-31, mct-3, scav-1, cpna-1,
ttr-18, hmit-1.3, pgp-3, ifc-2, catp-5, mab-31, haf-9, mnr-1, mlt-7, nkb-3, nep-17, T23E7.2, hex-2, bar-1, Y16B4A.2, gly-6, unc-52, F54D1.6, mct-4, tyr-1, gei-1, gyg-1, asb-2, blmp-1, K11D9.3,
ctsa-3.1, ampd-1, ptr-11, F47G3.1, R09H10.5, hsp-25, pcp-3, pat-12, C38H2.2, F49E2.2, deb-1, C18D11.1, hpo-34, inx-16, ptr-14, fbl-1, pho-1, unc-82, dsc-4, C23H3.2, spin-1, dpyd-1, aqp-7, clh-1, cor-1,
cah-4, dnbp-1, clec-56, alh-3, atn-1, egl-44, act-5, eps-8, best-14, bas-1, soc-2, vha-15, C14H10.3, F43B10.1, dhcr-24, vha-12, ctsa-2, ifbp-1, Y32F6A.4, K09A9.6, inx-5, nep-2, nspg-10, fln-2, sdha-1,
mans-2, egl-15, zipt-13, snf-3, nekl-3, eef-1A.2, unc-15, got-1.2, sma-5, vha-5, tep-1, haf-4, gcp-2.1, kcc-2, fdgt-1, lim-9, F35B12.9, pes-7, tyr-6, tmem-24, ifa-1, Y106G6H.1, inx-13, mrp-1
